COMMD5
Homo sapiens, Harmonizome dataset Pathway Commons Protein-Protein Interactions

COMM domain containing 5.  (NCBI Entrez Gene Database, 28991)

Link: http://www.ncbi.nlm.nih.gov/gene/28991
Set type: interacting protein
Association: protein-protein associations from low-throughput or high-throughput protein-protein interaction data
Measurement: association by data aggregation

Genes (140):
XPO1 RAB11A CAND1 ANP32B MYH14 PPP5C STIP1 RAN AXIN1 CASP10 ATP6V1B2 SELENBP1 PPL DNM2 RAB7A MYL6 SRP72 CAPZA2 SPTAN1 GSK3B UBQLN2 MAPK1 ZWILCH COMMD1 SRP68
TRIM28 WNK1 KIF5B UBXN1 UBE2O ATP6V1E1 RAB15 TPM3 FNTA APEX1 RCC2 PLAA EHD1 LASP1 ARF1 SNX2 PCNA SPTBN1 XPO7 SEPTIN9 MYH9 NFKB1 EZR SET LDHA
PRKDC TNPO1 XPO5 VSNL1 PPP2R2A DYNC1H1 ACTN4 SNX1 FLNB KHDRBS1 SRP14 SH3GL2 AP2B1 MAPK3 PLEC KPNB1 ANXA11 DNM1L KLC1 ATP6V1C1 FCSK CYFIP1 UBQLN1 C11ORF48 XPO4
IPO5 MSN SEC31A CFL1 ENO1 RAB5B IQGAP2 PDCD10 UBC CSE1L GPA33 ANXA2 RACK1 CD46 CLTC TFRC STX3 USO1 FLNA PHGDH PKM AP3D1 ATP6V1A TKFC ACTG1
MX1 PPP1CA COPB1 COPZ1 RELA PPP2R1A ARL2 SEPTIN7 NCAPG LGALS4 RELB MYL6B LDHB SART3 RAB5C PLCB3 HNF4A CD9 FLNC AHNAK CHMP2A EPB41L2 SEPTIN2 RIGI ACTN1
RDX ACTB AP3S1 EHD4 GAPDH TLN1 IQGAP1 IFRD1 CAPZA1 RAC2 RAC1 CSK ARHGDIB SETD3 XPOT
